# Mybl1 (Myb proto-oncogene like 1)

Organism: Mus musculus
Source: TransmiR v3, ChIP-seq

Level 1: binding at a predicted promoter (80):
mmu-mir-12197 mmu-mir-6952 mmu-mir-3473c mmu-mir-7235 mmu-mir-7655 mmu-mir-5119 mmu-mir-6939 mmu-mir-139 mmu-mir-6977 mmu-mir-497b mmu-mir-6990 mmu-mir-5113 mmu-mir-706 mmu-mir-5621 mmu-mir-12188 mmu-mir-92b mmu-mir-1956 mmu-mir-130a mmu-mir-1938 mmu-mir-207 mmu-mir-7234 mmu-mir-3059 mmu-mir-12202 mmu-mir-1946b mmu-mir-6546
mmu-mir-1901 mmu-mir-702 mmu-mir-7021 mmu-mir-125b-2 mmu-mir-7223 mmu-mir-12192 mmu-mir-3098 mmu-mir-3971 mmu-mir-3079 mmu-mir-1945 mmu-mir-3082 mmu-mir-449a mmu-mir-138-2 mmu-mir-5106 mmu-mir-1900 mmu-mir-7118 mmu-mir-7230 mmu-mir-9b-3 mmu-mir-12185 mmu-mir-7663 mmu-mir-12194 mmu-mir-7242 mmu-mir-701 mmu-mir-5104b mmu-mir-101c
mmu-mir-9768 mmu-mir-7683 mmu-mir-7074 mmu-mir-6930 mmu-let-7i mmu-mir-6537 mmu-mir-6929 mmu-mir-5627 mmu-mir-688 mmu-mir-5131 mmu-mir-3083b mmu-mir-7216 mmu-mir-449c mmu-mir-3473d mmu-mir-5620 mmu-mir-184 mmu-mir-1970b mmu-mir-6953 mmu-mir-9718 mmu-let-7f-2 mmu-mir-12201 mmu-mir-98 mmu-mir-5128 mmu-mir-3113 mmu-mir-26a-1
mmu-mir-21a mmu-mir-449b mmu-mir-5624 mmu-mir-6948 mmu-mir-1970c

Level 2: binding at a promoter supported by high-throughput data (174):
mmu-mir-3062, mmu-mir-881, mmu-mir-20a, mmu-mir-25, mmu-mir-1967, mmu-mir-8093, mmu-mir-6968, mmu-mir-7033, mmu-mir-6967-2, mmu-mir-3535, mmu-mir-7237, mmu-mir-8106, mmu-mir-191, mmu-mir-7036a, mmu-mir-3077, mmu-mir-880, mmu-mir-30e, mmu-mir-7a-1, mmu-mir-34b, mmu-mir-883a, mmu-mir-19b-1, mmu-mir-741, mmu-mir-340, mmu-mir-124-3, mmu-mir-693,
mmu-mir-465a, mmu-mir-8098, mmu-mir-5116, mmu-mir-7665, mmu-mir-1960, mmu-mir-491, mmu-mir-6418, mmu-mir-7673, mmu-mir-6965, mmu-mir-7061, mmu-mir-6979, mmu-mir-743a, mmu-mir-5710, mmu-mir-465b-2, mmu-mir-1892, mmu-mir-6399, mmu-mir-106b, mmu-mir-6898, mmu-mir-7219, mmu-mir-9769, mmu-mir-7068, mmu-mir-7052, mmu-mir-6907, mmu-mir-6912, mmu-mir-151,
mmu-mir-7065, mmu-mir-1b, mmu-mir-7084, mmu-mir-5133, mmu-mir-7670, mmu-mir-18a, mmu-mir-30c-1, mmu-mir-6908, mmu-mir-6946, mmu-mir-664, mmu-mir-6958, mmu-mir-7003, mmu-mir-6959, mmu-mir-883b, mmu-mir-6911, mmu-mir-719, mmu-mir-5622, mmu-mir-465c-2, mmu-mir-339, mmu-mir-1306, mmu-mir-877, mmu-mir-6407, mmu-mir-7650, mmu-mir-16-2, mmu-mir-878,
mmu-mir-465c-1, mmu-mir-7659, mmu-mir-7075, mmu-mir-3094, mmu-mir-6516, mmu-mir-3572, mmu-mir-6345, mmu-mir-5618, mmu-mir-7647, mmu-mir-148a, mmu-mir-7006, mmu-mir-871, mmu-mir-7054, mmu-mir-1982, mmu-mir-7042, mmu-mir-1291, mmu-mir-6960, mmu-mir-7026, mmu-mir-872, mmu-mir-3097, mmu-mir-6967-1, mmu-mir-103-2, mmu-mir-1192, mmu-mir-6933, mmu-mir-7024,
mmu-mir-147, mmu-mir-6902, mmu-mir-7214, mmu-mir-3101, mmu-mir-3084-2, mmu-mir-7652, mmu-mir-6988, mmu-mir-463, mmu-mir-19a, mmu-mir-7653, mmu-mir-6922, mmu-mir-34c, mmu-mir-692-1, mmu-mir-6541, mmu-mir-7049, mmu-mir-350, mmu-mir-7687, mmu-mir-5125, mmu-mir-22, mmu-mir-6904, mmu-mir-470, mmu-mir-1894, mmu-mir-6391, mmu-mir-142a, mmu-mir-7016,
mmu-mir-1929, mmu-mir-8097, mmu-mir-3069, mmu-mir-7675, mmu-mir-6938, mmu-mir-93, mmu-mir-8090, mmu-mir-425, mmu-mir-761, mmu-mir-6935, mmu-mir-465b-1, mmu-mir-742, mmu-mir-3066, mmu-mir-8100, mmu-mir-5100, mmu-mir-7082, mmu-mir-15b, mmu-mir-7064, mmu-mir-6921, mmu-mir-7067, mmu-mir-7028, mmu-mir-1950, mmu-mir-5619, mmu-mir-324, mmu-mir-5134,
mmu-mir-7019, mmu-mir-471, mmu-mir-6954, mmu-mir-6987, mmu-mir-7073, mmu-mir-6910, mmu-mir-7674, mmu-mir-6371, mmu-mir-3064, mmu-mir-3068, mmu-mir-6409, mmu-mir-17, mmu-mir-92a-1, mmu-mir-7031, mmu-mir-3058, mmu-mir-3618, mmu-mir-465d, mmu-mir-1191a, mmu-mir-301a, mmu-mir-7051, mmu-mir-3474, mmu-mir-30d, mmu-mir-743b, mmu-mir-7034
